GO term: organelle membrane fusion
Species: Rattus norvegicus
Database: Gene Ontology annotations
Description: The joining of two lipid bilayers to form a single organelle membrane.
Identifier: GO:0090174
Parent terms: is a organelle fusion; is a membrane fusion
Child terms with annotated genes: vesicle fusion (103); endoplasmic reticulum membrane fusion (5)
Aspect: biological process
Evidence codes: IDA direct assay; ISO sequence orthology; ISS sequence or structural similarity

Genes annotated directly (1):
- Stx3 (syntaxin 3): involved in, ISS; ISO

Complexes and other annotated entities (1):
- Vcp-Nsfl1c AAA ATPase complex: involved in, IDA (occurs in Golgi apparatus) PMID:9214505

Further genes annotated to more specific terms (107):
- Ankfy1 (ankyrin repeat and FYVE domain containing 1)
- Arl8b (ARF like GTPase 8B)
- Atl1 (atlastin GTPase 1)
- Atl2 (atlastin GTPase 2)
- Atl3 (atlastin GTPase 3)
- Atp13a2 (ATPase cation transporting 13A2)
- Bet1 (Bet1 golgi vesicular membrane trafficking protein)
- Bnip1 (BCL2 interacting protein 1)
- C2cd5 (C2 calcium-dependent domain containing 5)
- C9orf72 (C9orf72, member of C9orf72-SMCR8 complex)
- Cav2 (caveolin 2)
- Chmp3 (charged multivesicular body protein 3)
- Chp1 (calcineurin-like EF-hand protein 1)
- Cln3 (CLN3 lysosomal/endosomal transmembrane protein, battenin)
- Cltrn (collectrin, amino acid transport regulator)
- Diaph3 (diaphanous-related formin 3)
- Dysf (dysferlin)
- Eea1 (early endosome antigen 1)
- Epg5 (ectopic P-granules 5 autophagy tethering factor)
- Gnai3 (G protein subunit alpha i3)
- Gosr1 (golgi SNAP receptor complex member 1)
- Gosr2 (golgi SNAP receptor complex member 2)
- Kiaa0319l (KIAA0319 like)
- Lmx1b (LIM homeobox transcription factor 1 beta)
- Myh10 (myosin heavy chain 10)
- Myh9 (myosin, heavy chain 9)
- Nkd2 (NKD inhibitor of WNT signaling pathway 2)
- Pikfyve (phosphoinositide kinase, FYVE-type zinc finger containing)
- Pip4k2a (phosphatidylinositol-5-phosphate 4-kinase type 2 alpha)
- Pip4k2b (phosphatidylinositol-5-phosphate 4-kinase type 2 beta)
- Pla2g5 (phospholipase A2, group V)
- Plekhm1 (pleckstrin homology and RUN domain containing M1)
- Prrt2 (proline-rich transmembrane protein 2)
- Rab14 (RAB14, member RAS oncogene family)
- Rab20 (RAB20, member RAS oncogene family)
- Rab2a (RAB2A, member RAS oncogene family)
- Rab34 (RAB34, member RAS oncogene family)
- Rab39a (RAB39A, member RAS oncogene family)
- Rab4b (RAB4B, member RAS oncogene family)
- Rab7a (RAB7A, member RAS oncogene family)
- Rab7b (Rab7b, member RAS oncogene family)
- Rab8a (RAB8A, member RAS oncogene family)
- Rubcnl (rubicon like autophagy enhancer)
- Rufy1 (RUN and FYVE domain containing 1)
- Rufy4 (RUN and FYVE domain containing 4)
- Samd9 (sterile alpha motif domain containing 9)
- Samd9l (sterile alpha motif domain containing 9 like)
- Sec22b (SEC22 homolog B, vesicle trafficking protein)
- Snap23 (synaptosome associated protein 23)
- Snap25 (synaptosome associated protein 25)
- Snap29 (synaptosome associated protein 29)
- Snap47 (synaptosome associated protein 47)
- Snapin (SNAP-associated protein)
- Snca (synuclein alpha)
- Sox30 (SRY-box transcription factor 30)
- Spg11 (SPG11 vesicle trafficking associated, spatacsin)
- Stx11 (syntaxin 11)
- Stx12 (syntaxin 12)
- Stx17 (syntaxin 17)
- Stx1a (syntaxin 1A)
- Stx1b (syntaxin 1B)
- Stx2 (syntaxin 2)
- Stx4 (syntaxin 4)
- Stx5 (syntaxin 5)
- Stx6 (syntaxin 6)
- Stx7 (syntaxin 7)
- Stx8 (syntaxin 8)
- Stxbp1 (syntaxin binding protein 1)
- Stxbp2 (syntaxin binding protein 2)
- Stxbp6 (syntaxin binding protein 6)
- Syde1 (synapse defective Rho GTPase activating protein 1)
- Syt1 (synaptotagmin 1)
- Syt11 (synaptotagmin 11)
- Syt4 (synaptotagmin 4)
- Syt7 (synaptotagmin 7)
- Tgfbrap1 (transforming growth factor, beta receptor associated protein 1)
- Tlk1 (tousled-like kinase 1)
- Tmem175 (transmembrane protein 175)
- Tom1 (target of myb1 membrane trafficking protein)
- Tprg1l (tumor protein p63 regulated 1-like)
- Trarg1 (trafficking regulator of GLUT4 (SLC2A4) 1)
- Unc13a (unc-13 homolog A)
- Uso1 (USO1 vesicle transport factor)
- Uvrag (UV radiation resistance associated)
- Vamp1 (vesicle-associated membrane protein 1)
- Vamp2 (vesicle-associated membrane protein 2)
- Vamp3 (vesicle-associated membrane protein 3)
- Vamp4 (vesicle-associated membrane protein 4)
- Vamp7 (vesicle-associated membrane protein 7)
- Vamp8 (vesicle-associated membrane protein 8)
- Vamp9 (vesicle-associated membrane protein 9)
- Vav3 (vav guanine nucleotide exchange factor 3)
- Vcpip1 (valosin containing protein interacting protein 1)
- Vps11 (VPS11 core subunit of CORVET and HOPS complexes)
- Vps16 (VPS16 core subunit of CORVET and HOPS complexes)
- Vps18 (VPS18 core subunit of CORVET and HOPS complexes)
- Vps33a (VPS33A core subunit of CORVET and HOPS complexes)
- Vps39 (VPS39 subunit of HOPS complex)
- Vps41 (VPS41 subunit of HOPS complex)
- Vps4a (vacuolar protein sorting 4 homolog A)
- Vps8 (VPS8 subunit of CORVET complex)
- Vti1a (vesicle transport through interaction with t-SNAREs 1A)
- Vti1b (vesicle transport through interaction with t-SNAREs 1B)
- Yipf4 (Yip1 domain family, member 4)
- Yipf5 (Yip1 domain family, member 5)
- Yipf7 (Yip1 domain family, member 7)
- Ykt6 (YKT6 vesicular SNARE protein)
